Organism: Homo sapiens
Source: miEAA, miRWalk GO mature

microRNAs (12):
- hsa-let-7a-5p
- hsa-miR-1-3p
- hsa-miR-125b-5p
- hsa-miR-128-3p
- hsa-miR-148b-3p
- hsa-miR-192-5p
- hsa-miR-200c-3p
- hsa-miR-215-5p
- hsa-miR-335-5p
- hsa-miR-615-3p
- hsa-miR-877-3p
- hsa-miR-98-5p

microRNA set: GO0001965 g protein alpha subunit binding
